WIPI1 (Homo sapiens): relations recorded in curated interaction databases

WIPI1 interacts with ABHD11 (BioGRID) [PMID 33499712]; ACAA2 (BioGRID) [PMID 33499712]; AK4 (BioGRID) [PMID 33499712]; AMBRA1 (BioGRID) [PMID 33562550]; AMFR (BioGRID) [PMID 33499712]; AR (BioGRID/HPRD) [PMID 15602573]; ATG101 (BioGRID) [PMID 33499712]; ATG12 (IntAct) [PMID 23088497]; ATG14 (BioGRID) [PMID 33499712]; ATG16L1 (BioGRID) [PMID 33499712]; ATG2A (IntAct/BioGRID) [PMID 20562859]; ATG2B (BioGRID) [PMID 33499712]; ATG9A (BioGRID) [PMID 29048433]; BCAS3 (BioGRID) [PMID 33499712]; BCAS4 (BioGRID) [PMID 33499712]; BECN1 (IntAct) [PMID 20562859]; CEP76 (IntAct/BioGRID) [PMID 26186194, 28514442, 33961781]; COG1 (BioGRID) [PMID 33499712]; DNASE2B (IntAct/BioGRID) [PMID 26186194, 28514442, 33961781]; EDC3 (BioGRID) [PMID 33499712]; ESR1 (BioGRID/HPRD) [PMID 15602573]; ESR2 (HPRD) [PMID 15602573]; GOSR1 (BioGRID) [PMID 33499712]; HDHD5 (BioGRID) [PMID 33499712]; HGH1 (BioGRID) [PMID 33499712].
WIPI1 interacts with HNRNPA3P1 (BioGRID) [PMID 20562859]; IDH2 (BioGRID) [PMID 33499712]; KCTD15 (IntAct/BioGRID/HPRD) [PMID 16169070]; LGALS7 (IntAct/BioGRID) [PMID 20562859]; LGALS7B (IntAct/BioGRID) [PMID 20562859]; MIGA2 (BioGRID) [PMID 33499712]; MRPL13 (BioGRID) [PMID 33499712]; MRPL3 (BioGRID) [PMID 33499712]; MRPL35 (BioGRID) [PMID 33499712]; MRPL37 (BioGRID) [PMID 33499712]; MRPL41 (BioGRID) [PMID 33499712]; MRPS7 (BioGRID) [PMID 33499712]; NDUFA10 (BioGRID) [PMID 33499712]; OPTN (BioGRID) [PMID 33499712]; OSBPL5 (BioGRID) [PMID 33499712]; PHAF1 (BioGRID) [PMID 33499712]; PKP1 (IntAct/BioGRID) [PMID 20562859]; PPA1 (IntAct/HPRD) [PMID 16169070]; RACK1 (IntAct/BioGRID) [PMID 26186194, 28514442, 33961781]; RPS20 (BioGRID) [PMID 34079125]; S100A7 (BioGRID) [PMID 26186194]; SCO1 (BioGRID) [PMID 33499712]; SCO2 (BioGRID) [PMID 33499712]; SSBP1 (BioGRID) [PMID 33499712]; SWSAP1 (IntAct) [PMID 31665741].
WIPI1 interacts with UBB (BioGRID) [PMID 33499712]; UHRF1 (IntAct/BioGRID) [PMID 26186194, 28514442, 33961781]; UQCRC1 (BioGRID) [PMID 33499712]; UQCRFS1 (BioGRID) [PMID 33499712]; VPS35 (BioGRID) [PMID 35466426]; ZNF185 (BioGRID) [PMID 33499712]; ZNF787 (BioGRID) [PMID 33499712].